Heme Biosynthesis(Mus musculus)
Mus musculus (genes given as human orthologs), Harmonizome dataset WikiPathways Pathways 2014

Link: http://www.wikipathways.org/instance/WP18_r69996
Set type: pathway

Genes (9):
- ALAD (aminolevulinate dehydratase)
- ALAS1 (5'-aminolevulinate synthase 1)
- ALAS2 (5'-aminolevulinate synthase 2)
- CPOX (coproporphyrinogen oxidase)
- FECH (ferrochelatase)
- HMBS (hydroxymethylbilane synthase)
- PPOX (protoporphyrinogen oxidase)
- UROD (uroporphyrinogen decarboxylase)
- UROS (uroporphyrinogen III synthase)
